Organism: Mus musculus
Source: TFLink, small- and large-scale evidence

Targets (46):
1700064H15Rik Adam19 Akr1c12 Aldh1l2 B9d1 Cad Cd34 Clcn3 Cnga1 Csmd1 Csnk2a2ip Cyp2j7 Fmc1 Gm10722 Gm21738 Gm6871 Gspt1 Idh3g Il15ra Ilf2 Kcne3 Lmln Mbnl3 Mcmbp Mdga2
Nsmce1 Panx3 Pik3r6 Polg Ppfibp1 Ptpn20 Sfi1 Slc6a4 Snw1 Sox30 Sptbn1 St6galnac2 Tapt1 Tmem47 Tpst1 Traf3 Traj43 Unc13b Urgcp Wbp4 Wipf2

Transcription factor: Rpa2 (replication protein A2)
